microRNA set: GO0042158 lipoprotein biosynthetic process
Species: Homo sapiens
Database: miEAA, miRWalk GO mature

microRNAs (1):
hsa-miR-26b-5p
